mucolipidosis III alpha/beta
Xenopus tropicalis, Alliance of Genome Resources disease annotations

A mucolipidosis that has material basis in mutation in the gene encoding the alpha/beta-subunits precursor gene of GLcNAc-phosphotransferase.

Identifier: DOID:0080071
Synonyms: ML III; ML IIIA; ML III alpha/beta; mucolipidosis III; mucolipidosis IIIA; mucolipidosis type 3 A
Parent terms: is a autosomal recessive disease; is a mucolipidosis; is a glycoproteinosis
Evidence codes: IEA electronic annotation

Associated genes (1):
- gnptab (N-acetylglucosamine-1-phosphate transferase subunits alpha and beta): implicated via orthology, IEA based on GNPTAB (Hsa)
